Organism: Homo sapiens
Source: miEAA, SM2miR mature

microRNAs (7):
- hsa-miR-134-5p
- hsa-miR-29a-3p
- hsa-miR-1915-3p
- hsa-miR-1181
- hsa-miR-629-3p
- hsa-miR-663a
- hsa-miR-135a-3p

microRNA set: Testosterone
